Organism: Homo sapiens
Source: Harmonizome dataset GO Biological Process Annotations 2015
Set type: biological process

Genes (19):
MYOC, S100A10, EPB41L5, VEGFA, TEK, WNT4, SDC4, SMAD3, ROCK1, COL16A1, LIMS1, HRG, TSC1, KDR, PPM1F, PTPRJ, ITGB1BP1, RAC1, SFRP1

Gene list: positive regulation of focal adhesion assembly
Any process that activates or increases the frequency, rate or extent of focal adhesion assembly, the establishment and maturation of focal adhesions. (Gene Ontology, GO_0051894)
Link: http://amigo.geneontology.org/amigo/term/GO:0051894
